Term: Walker-Warburg syndrome
Species: Homo sapiens
Database: DISEASES (Jensen lab), knowledge channel; confidence from 1 to 5
Description: A congenital muscular dystrophy that is characterized by hypotonia, seizures, severe intellectual and developmental disability, eye abnormalities and early death and has material basis in mutations in multiple genes including POMT1, POMT2, ISPD, FKTN, FKRP, and LARGE1.
Identifier: DOID:0050560
Synonyms: alpha dystroglycanopathies; Chemke syndrome; MEB (Muscle-Eye-Brain) Syndrome; Muscle Eye Brain Disease; Muscle-Eye-Brain Diseases; Muscular Dystrophy, Limb-Girdle, Autosomal Recessive, With Mental Retardation
Parent terms: is a congenital muscular dystrophy; is a autosomal recessive disease; is a syndrome; is a Hereditary Eye Diseases; is a Cobblestone Lissencephaly
Child terms with annotated genes: congenital muscular dystrophy-dystroglycanopathy type A (1)

Genes annotated directly: confidence 5, MedlinePlus (13):
LARGE1 FKTN DAG1 POMT1 RXYLT1 B3GALNT2 B4GAT1 POMK POMGNT1 CRPPA POMGNT2 FKRP POMT2
